FBXO34 (Homo sapiens): relations recorded in curated interaction databases

FBXO34 interacts with ABRA (BioGRID) [PMID 33961781]; ALPP (IntAct/BioGRID) [PMID 32296183]; COA7 (IntAct/BioGRID) [PMID 30021884]; COL8A1 (IntAct/BioGRID) [PMID 32296183]; CUL1 (IntAct/BioGRID) [PMID 22268729, 28514442, 29103612]; DISC1 (IntAct/BioGRID) [PMID 31413325, 32296183]; EEF1G (BioGRID) [PMID 36285453]; EEF2 (BioGRID) [PMID 36285453]; ENO1 (BioGRID) [PMID 36285453]; ERLEC1 (BioGRID) [PMID 33961781]; ESR2 (BioGRID) [PMID 29509190]; FBXO30 (IntAct/BioGRID) [PMID 28514442, 33961781]; FGF14 (IntAct/BioGRID) [PMID 32296183]; GAP43 (BioGRID) [PMID 33961781]; GSN (IntAct/BioGRID) [PMID 28514442]; HNRNPU (BioGRID) [PMID 36285453]; HSP90AA1 (BioGRID) [PMID 22939624, 36285453]; HSP90AB1 (IntAct) [PMID 22939624]; HSPA8 (BioGRID) [PMID 36285453]; ITGB1 (IntAct/BioGRID) [PMID 30021884]; JUP (BioGRID) [PMID 36285453]; KRT40 (IntAct/BioGRID) [PMID 25416956]; KRTAP10-1 (BioGRID) [PMID 32296183]; KRTAP10-11 (IntAct/BioGRID) [PMID 32296183]; KRTAP10-5 (IntAct/BioGRID) [PMID 32296183].
FBXO34 interacts with KRTAP10-8 (IntAct/BioGRID) [PMID 32296183]; KRTAP10-9 (BioGRID) [PMID 32296183]; KRTAP12-4 (IntAct/BioGRID) [PMID 32296183]; KRTAP4-11 (IntAct/BioGRID) [PMID 32296183]; KRTAP4-12 (IntAct/BioGRID) [PMID 32296183]; KRTAP4-5 (IntAct/BioGRID) [PMID 32296183]; KRTAP5-3 (IntAct/BioGRID) [PMID 32296183]; KRTAP9-2 (IntAct/BioGRID) [PMID 32296183]; KRTAP9-3 (IntAct/BioGRID) [PMID 32296183]; KRTAP9-8 (IntAct/BioGRID) [PMID 32296183]; MBP (BioGRID) [PMID 36285453]; MDFI (IntAct/BioGRID) [PMID 25416956]; MTUS2 (IntAct/BioGRID) [PMID 25416956, 31515488, 32296183]; MYO6 (IntAct/BioGRID) [PMID 28514442, 33961781]; NCBP1 (IntAct/BioGRID) [PMID 30021884]; NEXN (IntAct/BioGRID) [PMID 28514442]; OIT3 (IntAct/BioGRID) [PMID 32296183]; PGK1 (BioGRID) [PMID 36285453]; PRNP (BioGRID) [PMID 36543142]; RNF123 (BioGRID) [PMID 29676528]; SCYL2 (BioGRID) [PMID 36285453]; SKP1 (IntAct/BioGRID/HPRD) [PMID 16169070, 26087183]; SMAD4 (BIND/HPRD) [PMID 15761153]; TGFBR1 (BIND/BioGRID/HPRD) [PMID 15761153]; TGFBR2 (BioGRID) [PMID 15761153].
FBXO34 interacts with TMOD3 (IntAct/BioGRID) [PMID 28514442]; VHL (BioGRID) [PMID 35205757]; VWC2L (IntAct/BioGRID) [PMID 32296183]; YEATS4 (IntAct/BioGRID) [PMID 26186194, 28514442].
FBXO34 is in a complex with CUL1 (IntAct) [PMID 14681455, 15520277, 33842473, 34445249]; RBX1 (IntAct) [PMID 14681455, 15520277, 33842473, 34445249]; SKP1 (IntAct) [PMID 14681455, 15520277, 33842473, 34445249].